Organism: Homo sapiens
Source: Harmonizome dataset CTD Gene-Chemical Interactions
Set type: chemical
Association: gene-chemical associations by manual literature curation
Measurement: association by literature curation

Genes (14):
NFE2L2 HSPA5 NOS2 HMBS CCL5 CXCL8 NCAM1 TSHB ESR1 IL1B TNF IL2 PGR IFNG

Gene list: lead chloride
Link: http://ctdbase.org/detail.go?type=chem&acc=C029891
